Organism: Homo sapiens
Source: Harmonizome dataset DISEASES Experimental Gene-Disease Association Evidence Scores
Set type: disease
Association: gene-disease associations by integrating evidence from experimental studies
Measurement: genetic association by data aggregation from genome-wide association and other genetic association studies

Genes (13):
WT1 RBBP8 STXBP5 CDH13 PARD3B DUSP14 ZNF229 XPO1 TET2 PXDNL RIPK2 GLRX5 AHCYL2

Set: tuberculosis
A primary bacterial infectious disease that is located_in lungs, located_in lymph nodes, located_in pericardium, located_in brain, located_in pleura or located_in gastrointestinal tract, has_material_basis_in Mycobacterium tuberculosis, which is transmitted_by droplets released into the air when an infected person coughs or sneezes. (Human Disease Ontology, DOID_399)
